Organism: Homo sapiens
Source: GTRD 20.06 (part 2 of 3)
Method: at least one ChIP-seq meta-cluster of the factor in the promoter, -1000 to +100 bp from the transcription start site

Bound genes, continued:
DDX60, VMP1, ZC3HAV1, ENSG00000238018, PRMT1, IKBKG, DDX3P2, NACA, TXLNA, ST3GAL1, SLC9B2, RADIL, ENSG00000278013, VTCN1, NCR3LG1, STK17B, SLC35F6, SEMA5A, MIIP, ESYT1, ARHGAP45, MT-ND6, PCGF3-AS1, SNRPA1-DT, ARHGAP15,
ENSG00000230555, IL33R, ROM1, REEP5, ENSG00000273189, ENSG00000256987, PPP3CB-AS1, CDKL3, ZNF702P, ENKUR, RABIF, ENSG00000223401, MT2A, KIF2C, BMS1P4, MND1, DENND6A-DT, CEP15, LINC01819, RNU6-270P, ACAP2, LOXL1-AS1, HNRNPUL2, PGK1, THEMIS,
MAP3K2-DT, PDE7B, SLU7, CEP164, TM9SF1, DPEP2NB, INPP5K, FAM227B, ZNF169, AL359711.2, SLC3A2, TAOK2, ENSG00000105694, RPS10, DTD2, LINC01285, LOC124905013, LGALS3BP, TSPAN3, TCP11, CBFB, CLASP1, SETD9, FGFR1OP2, FANCL,
QPCTL, DACT1, PSPH, ZNF148, ZNF551, GPN1, TRIM28, RN7SKP15, CARHSP1, RBM39, ENSG00000249345, MBTPS1, SIGMAR1, PPP6R1, ERMP1, SFXN1, OSTC, EIF2B5, PPP2R1A, DRD2, ITFG2, ENSG00000260479, LOC105369728, PPME1, RN7SL250P,
MCM3, RNF103-CHMP3, MIR4297, STK40, UBE4A, ALLC, ISOC2, GCHFR, LOC105370532, LAMTOR5-AS1, UHRF1, NDUFA6-DT, TMEM91, PSMD14-DT, DBN1, TRIM11, NFYA, KCNH4, GOLT1B, ZNF688, EML6, HDAC11, ENSG00000197943, SPTB, SUMO3,
GIPC1, NSDHL, CD300LD, RRAGC, B9D2, ZNF787, DCTN4, GUCD1, MLF2, STYX, RPAP2, DIS3, SPATA13, ENSG00000253236, AC090587.2, MSL2, DNAJC27-AS1, SLC45A4-AS1, LOC100533708, TRIM13, ADGRG1, ZNF639, HDAC7, SMARCC2, DGKD,
KIAA1549, CCL4L2, RO60, POLR3C, XKR9, RCOR3, PAH, ABAT, AL139384.2, ENSG00000219149, AL158832.1, KMT2E, LOC124904715, ETV6, ZNF571, GATD1, GNL2, ZNF793, SULF2, ITK, TRBJ2-2, MCPH1-DT, THAP7-AS1, MIR3671, GSAP,
CFTR-AS2, CDC50A, IPO5, EIF3F, MAT1A, SSR4P1, EHD1, TASOR2, DENR, ENSG00000250264, AL360270.3, KLHL6, SLF1, RTN4, UAP1L1, AP003396.3, COL12A1, CD3G, MIR3613, SLC16A13, H2AC6, FNDC11, SEC31A, USP32, RPL5P8,
ENSG00000272277, CFDP1, CROCCP3, KLK10, MRPL46, LONP2, GADD45G, ALG1L2, GATA6, RNA5SP296, UNC45A, PSMB2, CSTF2T, CD274, MARF1, ENSG00000258036, NUP214, IFI16, LIMA1, RPS25, TK1, SOBP, NNMT, KBTBD2, ENSG00000275645,
MAN1B1, USP34, MAP1LC3B2, HNRNPC, ENSG00000270689, KNOP1, AKAP9, RC3H1-DT, DHPS, FBXO28, PDE4D-AS1, TBILA, GPATCH4, BPHL, DAB2, ELL, ENSG00000268107, AL592494.2, KANSL2, HHAT, LOC101927609, SNAP47, ACCS, RABGGTB, LDHA,
ENSG00000278863, ENSG00000245958, NUDT16-DT, ACBD3, UMAD1, GNGT2, MBOAT7, SLC26A10P, RPS21P5, TMEM50A, RNPS1, GLMP, DEF6, RNU6-163P, ENSG00000223791, MEST, NKRF, LOC124903956, LINC02931, ZNF613, TOP3A, GTF2H1, ARL5A, SLC24A3-AS1, FBXO38,
PIK3R5, PTPN18, IL1R2, ABCA1, PCYT2, RPS4XP16, CCNG1, AHCTF1, RBBP8, NPHP4, STC2, MRPL34, ENSG00000176222, ATF5, XRCC5, NALT1, AC019254.1, ACYP1, AC007610.2, SORBS2, SEPHS1, ZAP70, ZNF322, TNRC6A, B4GALT1,
MNT, ENSG00000257155, ENSG00000272086, RGS3, AZI2, SLC25A10, POLR1H, UVSSA, LINC02901, DCLRE1B, MAP3K8, DPP3, ENSG00000271727, STYXL1, ENSG00000215878, LINC01270, AL391863.2, ENSG00000250938, ENSG00000278020, CECR3, ENSG00000223799, AC011726.3, NIPA2, CFAP96, VDR,
ZNF189, PITPNM2, APBB3, NR4A3, TDP1, TMEM116, TMBIM6, SCAANT1, ENSG00000267800, ANO2, SELENOK, MIR4261, CDC14A, LBHD1, EIF4EBP1, CLU, ZFC3H1, NCAPD3, ASB7, STUB1, AC104389.5, HEY2-AS1, SLC7A7, FEM1A, TRAPPC13,
GNB2, ACSBG1, ENSG00000231304, ZNF426, GRHL2-DT, AC022726.2, A2ML1, RAD51AP1, ASAH1, KHDRBS3, LOC100288803, AOAH, MRPL17, SSBP3, ENSG00000283549, AP5Z1, ADAM9, ABCG1, CYP3A5, CROT, PSMB8-AS1, JUP, ENSG00000278952, MCM4, CUL2,
HSD17B3, VRK3, LPP, TMEM234, TMEM30A-DT, ENSG00000267764, LINC01252, LOC105376314, ESYT3, LRRC51, FAM81B, LIMS1, EIF2B1, ENSG00000258529, MIR26B, PTTG1IP, KIAA0513, KIAA1217, RNU6ATAC11P, TMA7, KCTD6, EED, UBB, ANKHD1, LINC02643,
TTC8, ENSG00000260213, CCM2, TBC1D5, AC022726.1, METTL13, IQCH, SPOCK1, CYREN, PRR14L, TMEM131, SAMD3, TCIM, AL158071.4, FASLG, ZBTB24, UPP2, COASY, SCAF8, PRKACB, ENSG00000227882, FHAD1-AS1, ENSG00000197912, RNU7-27P, COL8A2,
MED15, BICC1, STAT3, AC080013.5, EWSAT1, RFPL3S, ENSG00000229228, PCGF5, BAZ1A-AS1, DDX39B, HMG20B, PRKCI, HELZ, DENND3-AS1, SWT1, MYH9, AC011462.2, TP53BP2, DISC1, ST20-MTHFS, FGF11, NUP98, ENSG00000269514, DGKE, PDE3B,
AC021491.1, BICD1, LINC03040, RBM8A, NUBP2, ENSG00000260493, ENSG00000254635, AGPS-DT, SOX6, WDR11-DT, ENSG00000224043, CBX5, SNW1, ARRDC1-AS1, NUFIP2, LTBP3, F8, SLC25A44, TENT4B, HP1BP3, TOP1MT, KIF1A, CDK16, AC015871.4, UBC,
NHSL1, MRPS18B, PTPN13, CCDC77, ZNF146, GBX1, SEC23IP, AC073655.2, EHF, Y_RNA, VPS41, KIF22, ENGASE, TXNL1, ACAA1, SLC35B2, ZNF462, ENSG00000214807, ISL2, ENSG00000225741, SNRPB, MIF4GD, AC025810.1, TRPC3, ENSG00000273654,
ZSCAN30, RSRC1, SNX29, ENSG00000280304, MIR22HG, MYOM1, PKM, LARS2, SLX9, LONRF1, CTIF, AKIRIN2, IQGAP2, ZNF442, ENSG00000237301, RGS12, NME6, SNX8, GBA2, KIFBP, LEMD1, ATXN7L1, PGM2, MLEC, NKAPD1,
FBXO36, CPT1A, RIGI, TOM1L2, METTL4, HSPBAP1, ANK3, IDNK, ENSG00000265888, MICA, RUSF1, IKBIP, TBXAS1, CYTH1, MLX, ENSG00000227671, SNRPA1, PRKCSH, HIVEP1, RNVU1-2A, AL137784.2, ENSG00000256464, INTS6, ADCY7, NES,
NECTIN3, MIR4435-2HG, GLRA3, CASC23, BNIP3, ETV7, PCM1, ENSG00000228265, SYTL3, DENND4B, SLC38A7, ZNF528, ENSG00000267396, TRIP12, IPPK, LINC02594, SYNJ2BP-COX16, POLG-DT, AC034102.6, RALGAPA2, SMARCA2, ELP3, RPS17P15, LINC01303, ENSG00000204055,
ARL6IP5, TCEANC2, SNHG4, ENSG00000246627, ZEB1, ENSG00000251249, NOSIP, AC007405.2, N4BP2L1, DDX39B-AS1, DAPP1, NUP93, HYOU1, ITPA, DENND11, CELF1, LINC02739, EIF4G1, MTOR, LSM7, THTPA, DNAH2, CCDC88C, CD72, AL138760.1,
AP1M1, GEMIN6, PARP6, SENP2, ANKRD34B, AC008115.1, HECW1, LINC01366, IGHA1, ENSG00000268889, KARS1P2, SNORD59A, C15orf40, TATDN1, DOCK8, MPP3, ENSG00000259595, PCDH19, SNX21, FOXO1, TUBD1, HSH2D, DCAF6, ENSG00000256377, YES1,
AKR1E2, ENSG00000268434, YAE1-DT, EXOSC2, FUZ, IKZF4, BLOC1S4, BBS7, CAPN1, SETP11, RASSF7, ANAPC4, TAF1D, ENSG00000236409, ARIH2, Z99774.1, ERAP1, PON2, IFNAR2, CLHC1, TNPO3, ST18, LLPH, PRAF2, VSIG10,
SNORD17, TCF23, HSPA4, ENSG00000272916, MZT1, EXTL2, ASCC1, MTHFD1, ENSG00000260340, CBLL1, COX6B2, CLIP1, ZDHHC1, CLPTM1L, VPS35L, DSCC1, ENSG00000240163, IDS, ZBTB45, GOLGB1, NAPA, ARRB2, DIRAS3, AL031432.3, AC034223.1,
PIEZO2, STING1, OLFML2B, TRIB3, ENSG00000251537, IFI30, ENSG00000205105, ZKSCAN8, CLK1, HNRNPF, HDAC4-AS1, HMGN1P12, ING4, ENSG00000228144, COG7, MCM3AP, SERPINI1, PARAIL, ALDH4A1, LAMTOR4, METRNL, ENSG00000279257, TEX264, LMNTD2, ENSG00000258311,
SINHCAF, ENSG00000244157, AC084864.1, TAFA2, SIL1, LINC-PINT, AL592301.1, SQSTM1, MIR1289-1, NCF2, IMPA1, RFX5, LOC102546299, MGST3, ENSG00000230658, MIR4725, GLB1L3, LINC01867, NPHP1, ENSG00000270344, SKIC3, CIP2A, POLR1A, RPA3, ENSG00000226659,
TNFSF8, CROCC2, TMEM274P, TRIM25, PSMC6, G3BP1, HAGH, ATP6V0D1, LINC02096, SNX24, MPZL1, MPRIP, UQCC1, TVP23CP1, ENSG00000279340, EEF1AKMT2, GCSAM, CCPG1, AC244131.2, BMS1P4-AGAP5, MRPL52, TRIOBP, CLEC4OP, ZNF528-AS1, ZBTB16,
CCNT2, ICE1, PHF8, KAZALD1-DT, EIPR1, ZC3H7A, ENSG00000226314, JMY, LTC4S, PPIL3, RAP2C-AS1, RAB10, CYB561A3, KCTD2, PAPOLA, ATXN7L3B, MIR3680-1, ENSG00000267174, FGGY, ENSG00000258748, CPEB1, HGH1, MT-TR, LSR, ENSG00000130703,
RNU6-797P, CHAMP1, C20orf204, AMPH, UBE2B, ENSG00000270354, AC009803.2, VPS50, NOC3L, ASPSCR1, IL18RAP, EPN3, ADM5, LINC02611, LOC105371887, TFEB, GS1-279B7.1, NDFIP2-AS1, GTF2E1, RNF43, MPPE1, PSMD11, SH3BP1, MCIDAS, ODC1,
COLEC11, ICOS, DLGAP4, KCTD9, CAP1P2, CYCS, SMPD2, RABGAP1, SGK3, TRIM33, LOC100133225, MAPK1, GPAT3, AC009486.1, ZNF784, CHD1L, ENSG00000232228, AC005606.2, NCK2, OR2AT2P, ENSG00000228839, ERP29, AL158835.2, MIR4729, ENSG00000227508,
E2F7, AIFM1, KCNC3, PDE4B, PPIL6, ZFAND2B, MT-TN, ENSG00000176124, FAM131B-AS2, SCAT1, IRF7, FBXO5, BRCA2, HPD, WNT5A, ENSG00000279069, FEZF2, SHC2, PEF1, UCHL5, UBE2D3, ENSG00000224467, KDM1A, DDA1, ENSG00000246877,
BCL2L10, LRRC74A, STXBP5-AS1, ENSG00000225711, TMC2, RIN2, FAHD1, ENSG00000202360, IRF4, NSMCE2, MEIG1, AC114808.2, ITPKB-IT1, LINC01743, NOS1, SLC27A3, SMARCAD1, NDUFAF5, AC017076.1, GARNL3, ISY1, RAP2C, AKTIP, GTF2I, ENSG00000237126,
CALCB, NDUFS3, RNU5E-6P, SNUPN, ENSG00000254732, CD59, PCCB, USP1, PHF21A, POLE4, ENSG00000237646, TUT1, LINC01993, BCL2L11, ZNF460, MAP3K6, SPCS2, CCDC15, ENSG00000267519, CAB39L, NFKBIB, NRSN2, MAN1A2, PHF19, ATP8B4,
TDP2, ZBED6, NDRG1, PVT1, MUS81, HOXB6, UTP11, SARAF, HMGN3-AS1, LINC01471, LCN2, TMEM121, SELENOS, RFK, ENSG00000280232, GXYLT1, PLA2G2E, ACAP3, RPLP0P8, AC009560.1, ZSWIM1, RANBP1, FKBP7, TMEM107, ZNF721,
KAT6A, HERC5, GFUS, EXOSC4, RNU4-41P, ASF1A, TUBG1, KIF6, HOXA6, MIR4787, HNRNPA3, P2RY2, HPCAL1, CNNM2, SNRPD3, AL050403.2, TAF10, AC073257.2, TRMT1L, UBASH3A, CXCR2, RAP1A, KATNB1, MCC, UBR2,
TFIP11, SLC44A3, HEXB, PDCD6, ARAP1, LINC01258, ENSG00000267737, STRN, HNRNPR, MTNAP1, ISG20L2, AC008734.2, HTR5A, SLA, ENSG00000256100, RN7SL525P, NUDT2, PTGES3, LAMTOR3, PSMB3, AL137779.1, SIRT5, TPD52L1, ZNF326, TLR1,
AL136115.2, TIMM50, BMAL1, ENSG00000223282, MET, SAR1A, ZNRF3, AK9, PPARGC1B, PTCD3, QTRT2, ANKS4B, SLC27A4, ZNF410, GPR132, NARS2, HAPSTR1, TACR3, NFKB2, WAC, ECI1, STIL, CD3D, RAD1, LRRCC1,
CHMP7, ENSG00000231770, UGDH-AS1, ENSG00000279040, VPS16, MKLN1-AS, ACACA, ENSG00000223734, TSLIG2, ABHD16A, MNAT1, PDE4A, ELAPOR2, EIF3B, WNT1, DTD1, KIZ, ZNF436-AS1, ZBTB10, MYO15B, OTOP1, EMB, SP100, REXO2, LOC124904151,
PLD3, SMG5, TYRO3, MYL5, TMEM18, SYNJ2BP, RPL23A, BUB1, PARD6G-AS1, CD6, CTDSP1, PRDM8, ATG101, ENSG00000231471, TLX1NB, EYA3, SLC22A14, AGR2, CDH4-AS2, SYNJ1, SLC2A6, IST1, PRR9, BRSK1, HACD4,
THEM6, ENSG00000198948, CPEB2, ARID5B, SHISA5, IL6ST, COPS3, CHD2, SDHAP2, SHOC2, ENSG00000249049, HSP90AA1, SNORD113-7, NBEAL2, MYLK3, AC027644.3, ENSG00000255330, LINC01275, TMEM265, SMAD4, DCTN1, PGAP2, ATP6V1G1, PAN2, ESR2,
VAC14, TPGS1, ENSG00000175841, TECPR1, MPLKIP, ENSG00000164053, CCT5, ENSG00000270578, MCUB, AXL, LINC00654, PNPLA2, LAG3, MIR4493, RGMB-AS1, COX14, PHLDA2, WHRN, ENSG00000228288, TPRG1, SMIM14, IRF9, COL11A2P1, KIF21A, RPS16P6,
FAAH2, CCDC47, IL17RC, ANAPC13, FLOT1, MIR4322, ENSG00000279803, DHRS7B, MIR210HG, VPS18, PHLDB1, CCDC102B, THEM4, MARCHF5, QNG1, AL021878.2, NR3C2, GLUL, CLDN22, ZHX2, MIR7973-1, PGM2L1, SH3KBP1, POLR3A, NLGN4X,
EIF3I, TBX6, PAIP1, KDF1, TENT5C-DT, GNL3, TNIK, CCR6, AC079171.1, S100A11, PSMC1P1, AC018541.1, MCEE, AP002358.1, RAB33B, ISG20, H2AZ2, MAD2L2, DERL1, NDUFAB1, MED27, LAMTOR1, DLG1, NOXA1, PRMT2,
SYS1, RMC1, SLFN12L, ZNF282, ARMC8, PTCD2, AGFG2, EZR, SNHG12, GFOD3P, LBR, FSCN1, ENSG00000186854, RPL21P1, STX12, GPATCH11, MINK1, RNF125, CDIPTOSP, ENSG00000231991, UQCRC1, ENSG00000259747, AC018926.2, ENSG00000279119, C18orf54,
VPS53, LOC101060000, CMA1, IL1R1, CFLAR, WAS, KCNIP4, AK7, RNF103, EBF4, IL12RB1, ALDH2, POU2AF2, ERCC6, PTK2B, CLDN11, TRIQK, BLTP1, TMEM14B-DT, FAM133B, AC106037.2, RNU7-54P, PRDM10, APMAP, PTGES2,
COPS7A, TYW3, ADPGK-AS1, MRPL35P2, TOM1, UTRN, ENSG00000280454, GPER1, LRRC8C-DT, PRMT9, CWC27, SEC1P, LY6H, MIR155HG, ARHGAP19-SLIT1, PSMD5, ENSG00000282950, PJA1, ATP6V0E2, GGT5, EHMT1, ENSG00000233730, LY9, RRAGD, ATF2,
LINC01485, ZNF837, SRSF7, FKBP11, RNA5SP77, ANXA2R-AS1, DUSP23, PROCA1, SOCS3-DT, C14orf119, EEF1AKMT3, PPID, GPR137, CCDC172, AC100835.1, GGPS1, CCDC51, SIRPG, TMEM123, FBLN2, MALAT1, MTPN, ENSG00000258620, SLC8B1, ENSG00000140650,
ID3, THBS4-AS1, SPAST, BFSP2, FIS1, UBE2D1, DAXX, SZT2, GTF3C2, PI4KA, MAN2A1, PTPN7, AL157813.1, ENSG00000213904, SSBP1, NAMPT-AS1, DIS3L2, ARHGAP30, DNAJB11, VEZT, EPG5, ENSG00000272525, COX7A2, EHBP1, DEGS1,
SERINC4, KSR1, TBL1Y, LMNB1-DT, CCDC34, ENSG00000279155, SCYL2P1, PCBP2-OT1, ZNF48, ENSG00000223653, USP3, FAM111A, PLXDC1, AL359878.1, ENSG00000261303, AURKB, KATNIP, YIPF5, TPR, GRB10, PPP1R3D, ENSG00000255432, SNORA21, RHBDD1, CREB3L4,
GPR63, SLIT1, DNAH6, TRIM29, IFT74, NAA16, AC027243.2, TRPM2, TET3, PI16, TBCD, CYB5D2, RASGRP4, SYT11, ARHGAP33, UEVLD, USP35, CLIC5, LYRM7, COG2, SORL1, SLC25A25, ENSG00000273004, RPS29, EIF4EBP3,
NABP2, REV3L, ATOH8, ENSG00000276089, CEACAM21, ZDHHC20P1, NUDC, ENSG00000150526, TOB1, PABPC4, GBP2, PDAP1, TLE1, EIF1AD, TMEM126B, AC079031.1, CTNNBL1, DAB1, HIGD2A, ANKRD7, MCM6, CDC42SE2, AP006621.4, DTX3L, ADD3,
POP7, MIR4257, MID1IP1, ZNF181, DNAJC1, ZNF880, HDAC11-AS1, HOTAIRM1, ENSG00000283162, KDM5A, TRANK1, SS18, KIAA1586, CRYZL1, EEF1GP8, ENSG00000276185, TIMM10, ZPBP2, USP11, ZFP91, APLP2, LOC124902860, MIR4515, CRTAP, TMSB15B,
FPGT, MFGE8, RN7SL189P, ENSG00000237609, MIR548AL, PSMD9, CDC25A, AC011676.4, LACC1, CD22, ENKD1, PRXL2C, GTF3C5, PIP5K1A, AC131235.3, MIOS, ENSG00000227959, ANKRD37, GATD1-DT, FBXL19, CWC15, MTUS1, MIR6080, AMD1, MED8,
AC024619.1, SLC37A4, LINC01704, RUFY4, CMTR2, ZBTB37, KCNQ2, ENSG00000279410, HNRNPU, BTBD1, NR2C2, ABCG2, ZNF225-AS1, ABCC5, MAT2B, LINC01007, DDX5, TAF5, TADA2A, HMHB1, ENSG00000230284, AC096920.1, HYPK, ZNF570, EXOSC5,
DHX38, RNFT1, MICB, TMEM123-DT, SEMG2, ABI3, AC012531.1, PRIM2, CDC34, GNAQ, ABCC3, CIAO2AP1, PNLIP, CLCN6, ENSG00000255339, ZNF473, YIPF4, ZFAND4, SDHB, FBXO33, HOOK1, ANKRD11, AC073389.1, ACYP2, MEI1,
ABCE1, TIMM8A, BLOC1S5-TXNDC5, PLEKHB2, MCTP2, LINC00540, ENSG00000124593, CEP112, DAZAP1, ZNRD2, MIR1250, GLIPR1L2, H4C2, BCAT1, PRADC1, KLHL28, MAGEC2, ENSG00000270282, HYI-AS1, ERLIN1, MADD, ZDHHC17, IL6ST-DT, ARID1B, CACYBP,
LRRC77P, SEZ6, ENSG00000230323, CASK, SASH3, LEF1-AS1, OTUD5, AGAP3, YAE1, ENSG00000260624, TXNL1P1, SLC39A8, ENSG00000242756, ZBTB26, AL133467.2, GET1, TEX35, CAP1, PIP4P1, RASSF5, LHX4, UROS, ZNF638, RAD9A, TIPIN,
SNHG26, ENSG00000244301, METAP2, MR1, RABL3, ITPKA, RAP1GAP2, MIR3667HG, IGF1, ARMC2, USP54, MED25, ENSG00000266981, NCBP2, IFT172, PYURF, LRP2BP, MAX, TNKS, ABTB2, PIF1, HOXA13, CCR7, GIT2, PTPRN2,
JAM3, PLEKHH1, ENSG00000236591, SLC45A2, AC068205.2, APLF, MIR101-1, SEMA5B, RNF19A, ZNF597, LINC01679, ZKSCAN3, SHLD2, TACC1, SNRK, REXO1, ENSG00000120709, TAT-AS1, CKLF, ENSG00000261485, DMAC2L, PTDSS2, ENSG00000248365, CRB3, MPDU1-AS1,
LTN1, AC090826.2, TM2D1, ITPK1, PFDN6, CACNA1D, AL133346.1, FHL1, PRF1, LINC03235, ENSG00000251301, IP6K1, SLC12A9, LINC02539, ENSG00000255513, AK4, RAB13, AK1, BTBD3, ENSG00000256164, LOC124900364, MPHOSPH8, PYGB, RNF19B, STRADA,
ATP5MC1, APOC3, MIR3142HG, STAT6, HCFC1, ENSG00000259521, TAX1BP1-AS1, ESPN, HMGCS1, BOLA1, MIR5091, C3orf86P, ZC3H12A, ENSG00000225473, ENSG00000272921, ITGA3, TMC6, MIR6851, C5orf34, FYRD1, VAMP8, CASKIN2, ENSG00000233108, ENSG00000224311, TLX1,
DGKA, ZNF542P, ATL2, DDX25, ENSG00000236030, RN7SL791P, SLC26A4, TIPARP, MRPL18, DDX6, DDAH2, IVNS1ABP, LINC02123, SOX9-AS1, AL162258.2, LINC02029, ENSG00000232104, AC116366.1, ENSG00000270488, F11R, SIRT3, ISLR2, RNU5F-1, DROSHA, AC026202.3,
CLTC, RNU6-821P, CCDC85C, ATP7B, ACP1, ATP2A2, SCO2, PRDM1, HNRNPL, LOC105370777, SNRPG, C9orf72, RAET1L, RGS1, ANKH, TGIF1, ENSG00000249601, ELF5, MIR4513, ZMIZ2, LOC105370792, GDAP1, CDH2, ENSG00000244300, SNAPIN,
RBPJ, F12, LINC00892, CCAR1, RPL39L, DHX15, RPL23AP37, AL121761.1, ENSG00000242960, HERPUD2-AS1, SLC35C1, ASXL1, MAS1LP1, TPGS2, CHP1, CAST, MIR3681HG, POLR1B, NUP85, SNRPE, NQO2, DHX37, MORN3, SEPTIN5, GALNS,
DXO, SNX20, EXOSC3, MSRB1, ENSG00000226853, RIMOC1, FBXO27, RNF149, FLI1, HFM1, ERCC1, TECPR2, DNAAF19, LOC100507384, ZBED2, AL449423.1, ENSG00000227873, SULT1C5P, ENSG00000279073, USO1, AC023421.2, RUSF1-DT, TSGA10, SLC25A30, CEBPZ,
DICER1, RNA5SP321, AC067930.3, ENSG00000233626, BRI3BP, CHRNA6, CARS1, PLEKHB1, EMILIN2, CLDN7, UQCRH, SUGT1-DT, BORA, LINC01871, LSP1, EIF2B4, RBM3, JAKMIP1, TMEM14B, NSD3, ST7L, NECAP1, COX5B, ANAPC10, FAM185A,
HOXC5, MYOD1, APBA3, ETFRF1, CCNI, ADAM15, ZNF30, FREM3, LINC02980, SRP68, CPSF1, BHLHE40, LINC01503, ENSG00000270443, SEPTIN11, ENSG00000228293, ENSG00000243583, DPEP1, AC016027.1, TLNRD1, TMX3, EXOSC10, AP000757.2, SFMBT2, CRADD,
DPCD, HPS5, MZB1, SUCLG2-DT, LINC00607, ENSG00000240875, CASP4, SC5D, LDLRAD4, MAP7D2, CNTRL, ENSG00000231920, KANTR, ENSG00000225943, ENSG00000215464, CFAP298-TCP10L, FADS1, ENSG00000249013, FKBP2, CACNA1G, MIR298, VIM, TNFRSF14, PAQR8, ESD,
TM9SF2, SPATC1, NUDT6, TPK1, ALOX12P2, ENSG00000229349, SMAP2, TMEM141, SYNJ2, FST, PPT2, CNTD1, PRIMPOL, CAB39, EEF1D, STARD6, LRRC8C, FAF2, H2AC8, CD55, LINC02481, TRBD1, HARBI1, H3-3B, TTLL3,
ENSG00000257433, PLPP1, KLF6, MLF1, MBIP, ENSG00000254553, TBC1D10C, SACK1B, SLC66A2, B3GALNT1, FMO1, RPS18, BEND5, ENSG00000275693, ZC2HC1C, FGD2, MTRF1L, LINC02609, CLEC19A, PDHA1, TMEM198, IL7R, HOOK2, MIR200C, DLG2,
TUBGCP5, EGLN2, ENSG00000237276, PCLO, MOB3C, LEMD2, TMEM219, SMIM5, SKI, NRXN2, GZMB, NRP2, SVIP, CARMIL3, EPC2, PRRG2, ENSG00000260874, FNDC3A, AMDHD2, MT-TP, HMGCR, MAP4, AAGAB, LINC01089, CASP6,
DONSON, PPP1R16B, AC016831.1, HM13-AS1, MECP2, EIF3D, ENSG00000270099, RNF128, AL360182.2, NTRK2, ENSG00000214900, CDC37L1, LIPE, EEF1A1P34, ITGA5, LINC00454, APOLD1, AP4B1, PRR4, PYROXD1, SH3TC2-DT, BOC, PHYH, ACP3, MIR4736,
LTA, SATB2, TTC41P, MYG1, ACE, CLN5, ZNF724, ACVR2A, ATP5MG, TCTA, ENSG00000215483, SLC6A11, AC092120.1, ENSG00000224505, HNRNPLL, CLDND1, ICE2, ARMC7, LINC02985, OVCA2, ENSG00000196741, TTLL4, SNX6, HSPA1B, NOG,
DNAI4, UBE2M, ZCCHC2, HDIP1, GDPD1, HCG27, GCDH, ENSG00000283234, RPL3, AC009522.1, FAM43A, AMZ1, TMEM109-DT, AL354919.2, HDHD2, LOC124903372, MOB1A, ATP5MJ, SPSB4, MIR548AW, UBE2E1, SLC38A9, TCEA1, TANK, ENSG00000272896,
INPP4B, F2RL1, NUP43, PRICKLE3, SATL1, TRBJ2-2P, SLC25A1, KDM8, ZNF678, MAP4K5, NIBAN2, PHETA1, ICAM5, MAP1A, PSME2, ARFGAP3, BEND4, C1R, PCED1A, NOD2, ZNF652-AS1, RDH10-AS1, HSD17B8, IL2RB, MT-ND2,
ENSG00000261970, B4GALT3, PRPF4, DIABLO, MATCAP2, BDNF-AS, PYHIN1, DENND2B, HERC3, PTK7, GAS2L3, ENSG00000176700, NDUFB2, AC087392.5, SUB1, SEMA4A, SPON2, HJURP, CNOT6L, ZNF260, ENSG00000232455, MBNL1, PIK3IP1, ALPK1, VAMP4,
RBM28, ENSG00000237054, ANKFY1, MT-TC, ZW10, PLCL2, TCF7, LAIR1, AC069444.1, AC040934.1, KRT73-AS1, AXDND1, MZT2A, CBFA2T2, ENSG00000230946, SMG6, CIMIP6, CKS1B, GGCX, YTHDF2, KLHL22, BUB1B, MCRIP2, ZNF200, MYCN,
TSPOAP1-AS1, PIGM, PITPNM1, ISOC1, VPS9D1, ATM, TMEM120A, MIR4287, AC108058.1, PUS7L, BMP4, RPL23, EMC2, DHX8, MTARC2, NUDCD2, AC008731.1, MICALL1, SPRYD3, ENSG00000282682, KDM5D, ATP2B1, GRAMD1B, RTEL1-TNFRSF6B, ZNF217,
AC020978.4, SNORD12C, BAG3, PLEKHF2, LINC01829, AC009630.3, MRPS28, ELMO2, PCBD1, SHQ1, ARL4C, AC009086.2, KC877392.1, FAM117A, LPIN3, LIMK2, TICRR, ZNF235, KAT5, NT5C3A, TMBIM4, ZNF302, CYTIP, AC079305.3, RNF44,
NEAT1, AHCYL2, EFNA5, S1PR4, ENSG00000242640, AL645608.1, AL731566.2, TMEM86A, RAB11B, SEC61A2, HIPK1, ENSG00000263082, SARM1, NME1-NME2, ENSG00000235616, ENSG00000267634, RSBN1L, ENSG00000268750, FBXL15, PARP1, TRMT61B, GPATCH3, DUT, ESRP2, CITED2,
LPCAT4, MITD1, ABCA17P, MS4A15, ECE2, LOXL2, RRP15, RPL7A, ZNF76, WDFY2, SMU1, CFL1, FLRT2, BLTP2, EML3, DTX1, AC020910.5, LRRC8B, ENSG00000257221, ENSG00000139323, DPAGT1, SLC27A1, FAM219A, ENSG00000265168, ORC4,
FGD1, GOT1L1, CFAP299, MAP9, ENSG00000274605, AC006159.1, FOXP3, ABR, MTHFR, ARHGAP27, GALNT12, C18orf63, ENSG00000230821, PDIA4, AC008764.6, CANT1, APOL6, TPM1, DNMT1, MKNK2, AP003419.2, ARPIN-AP3S2, NFIB-AS1, SELENOOLP, ARHGAP17,
ENSG00000257488, POLK, ROR1, ITPR2, ABHD11, ATAD3B, POLE3, LOC100420116, ENSG00000218198, ENSG00000250061, LOC102723701, SND1, IL18R1, FAM111B, PPFIBP2, TLCD3B, CFAP68, NDUFAF6, HAS3, PRMT5, MIR567, RNF111, DNAH17, ZNF765, YTHDC2,
PIM1, PDE1B, CCND3, GPR157, PEMT, ENSG00000233975, ENSG00000231294, LYRM1, CD2, AL158055.1, AC090922.1, ITPR1, DDX43, AURKAIP1, ENSG00000242686, TINF2, CCDC82, PRR14, ENSG00000258759, ZNF665, PTPRO, SOX10, PRC1, DCUN1D3, FASTKD3,
ANKRD17, DUSP5, ENSG00000269945, OPCML, FARP2, LARGE1, HAT1, PLGRKT, RIOK3, AC068057.1, EIF5A2, THAP5, ENSG00000280033, AP000781.1, RNF166, CHTOP, FOS, FGFR1, SAXO1, ENSG00000259339, ORAI1, SETDB2, SLC35D1, CTDSPL2, ZNRF1,
AL392089.1, ENSG00000237590, OCIAD2, CUX1, G6PD, ZNF697, NAGK, HEATR5A, ENSG00000225665, LMLN, FANCG, CCNC, HDAC5, PNRC1, PIKFYVE, CABIN1, MCCC2, GRHL2, MAFF, RNVU1-27, VAT1, C11orf91, ENSG00000214843, LINC02105, GHDC,
TMPRSS12, ENSG00000257921, ENSG00000249365, RNA5SP328, ZNF426-DT, TMEM278, RNVU1-6, WDCP, TMEM238L, XKR8, SLC12A1, BRD8, ATAD2B, OR7E136P, WEE2-AS1, RN7SL519P, PTPRC, UBA6, AL590787.1, NPR3, PVR, LOC124900193, ENSG00000256594, C1RL, GPR137B,
SPAG7, BRD2, GPN3, WASF1, COL10A1, CXCL6, CLCN2, KLHDC4, NOP35P1, UGDH, CENPA, SLC25A46, BBX, RFT1, COX7C, GPSM3, BICRAL, TSG101, DLEC1, ENSG00000238045, FCHO1, NEMP1, CIAO3, CD109, SOX7-AS1,
AC104461.1, PKP4, PRKCQ-AS1, ENSG00000223715, SNORD48, ARHGEF3, ENSG00000255136, ENSG00000280326, IL19, GSE1, GINS4, PACRG-AS1, AC008875.1, NDUFB11, AC068790.9, TNC, NUMA1, ATAD2, ZNF44, LINC03062, ENSG00000215572, MIR3202-2, TPCN1, RUSC1-AS1, STAM2,
PC, FER, ITPKB, CDH10, CTH, DDI2, RFC2, TSACC, CBX8, ENSG00000256861, ENSG00000227946, NDUFB9, XRRA1, TAP2, MRPL37, DEK, KRT1, GPBP1, SPATA8-AS1, CISD2, MUPP, TSR1, NRM, GMDS-DT, ITGA4,
AC068831.6, BCL3, AC010271.2, HAS1, ENSG00000212127, TMUB2, MIDEAS, MIDN, LITAF, ELF1, MANSC1, ST6GAL1, ENSG00000249249, ZNFX1, YPEL5, LOC124906209, RNASE11, BST2, NTAN1, ENSG00000272273, CORO1A, PLEKHG1, ZNF395, CFL2, PRDM2,
TMEM217, IFNGR1, TUBA1B, NR1I2, LOC124900414, TMEM222, LAX1, PCBP3, CPEB3, ALG1L9P, JAK3, CD101-AS1, FAM228B, IPO13, TMEM127, TMEM242, SORBS3, FOXN2, ZMYM1, MLKL, RAE1, KIAA1328, MIR4482, MYH16, PSMD13,
ENSG00000220540, TONSL, APOL1, NFXL1, ENSG00000257135, AC025918.1, HFE, TMED10, VPS33A, LTB4R, NINJ2, YOD1, TXNDC16, COMMD10, DNAAF10, NXT1, DSE, VCF2, ZNF433-AS1, EIF2AK2, TNFRSF21, PSMD1, NXT2, NDUFB7, UBN2,
PIGBOS1, LRP5, STK3, MXD4, AC019349.1, ZNF224, MIF4GD-DT, ZNF384, UXS1, CPOX, CYRIB, LATS1, ARL13B, LOC124902337, EIF2S1, ECE1, NECTIN2, ENSG00000245281, TAX1BP1, AC011773.1, AMN1-AS1, ALS2CL, RNF20, SETMAR, DGKZ,
HIC1, PDZRN3, RPS26P19, PDE1A, GS1-24F4.2, MUC15, ADGRD2, ENSG00000254363, ZNF84-DT, USP9X, TAF1, LOC124904963, XYLT1, ENSG00000260899, FIGNL1, LINC00269, BCKDHB, RSL1D1, PAK1, LZTR1, LOC112268252, DNAJB6P8, RPS8, ENSG00000255073, MDFIC

Factor: STAT4 (signal transducer and activator of transcription 4)
